PKHD1L1
Homo sapiens, Harmonizome dataset Pathway Commons Protein-Protein Interactions

polycystic kidney and hepatic disease 1 (autosomal recessive)-like 1.  (NCBI Entrez Gene Database, 93035)

Link: http://www.ncbi.nlm.nih.gov/gene/93035
Set type: interacting protein
Association: protein-protein associations from low-throughput or high-throughput protein-protein interaction data
Measurement: association by data aggregation

Genes (12):
CSNK2A1, CSNK2B, DCAF7, HSPA1B, HSPA5, IGF2BP1, MOV10, PCGF2, PCGF6, PHC2, RING1, RNF2
